# hsa-miR-1297

Organism: Homo sapiens
Source: Harmonizome dataset TargetScan Predicted Nonconserved microRNA Targets
Set type: microRNA
Association: target gene-microRNA associations predicted using nonconserved miRNA seed sequences
Measurement: association by computational motif search

microRNA 1297. microRNAs (miRNAs) are short (20-24 nt) non-coding RNAs that are involved in post-transcriptional regulation of gene expression in multicellular organisms by affecting both the stability and translation of mRNAs. miRNAs are transcribed by RNA polymerase II as part of capped and polyadenylated primary transcripts (pri-miRNAs) that can be either protein-coding or non-coding. The primary transcript is cleaved by the Drosha ribonuclease III enzyme to produce an approximately 70-nt stem-loop precursor miRNA (pre-miRNA), which is further cleaved by the cytoplasmic Dicer ribonuclease to generate the mature miRNA and antisense miRNA star (miRNA*) products. The mature miRNA is incorporated into a RNA-induced silencing complex (RISC), which recognizes target mRNAs through imperfect base pairing with the miRNA and most commonly results in translational inhibition or destabilization of the target mRNA. The RefSeq represents the predicted microRNA stem-loop. [provided by RefSeq, Sep 2009] (NCBI Entrez Gene Database, 100302187)

Genes (323):
ART3, MCUR1, TDRD7, NSF, IQCJ, B3GNT5, FANCF, MTTP, LRRC2, NT5DC1, PARP14, TAF2, SPATA6, IL18R1, ZNF679, PCNA, RHD, TFAM, EREG, CTXN3, MRPL1, ZNF44, SLC5A1, SUPT3H, RPP30,
FGF14, ACADM, BCO2, ZNF236, MTERF4, BAG4, FAM184B, EPB41L3, PMP2, HSD17B6, TBCC, PPP2R3C, IMPA1, UMPS, ZNF407, MPP7, FRZB, NT5C1B-RDH14, ZNF326, SCAPER, SELP, SFPQ, KRTAP7-1, ARPC3, SF3A1,
SPDYE5, UBA5, SPATA46, RAB18, TUBB2B, FKTN, SEMA4D, DDX52, COXFA4, GBP1, HERC2, SATB1, ARAP2, KDM4C, FRMD4B, RFK, RALYL, ZNF235, DTD2, ANKRD28, MLANA, CRADD, HLA-DPB1, CDV3, FGL2,
BCCIP, NEK1, MMP21, UQCRFS1, SEMA6C, TAP1, ADGRG7, FMO5, PTBP3, LAMA1, MDH1B, TTLL2, ESCO1, C1orf94, RAB39B, C1orf53, BBS7, LSM2, TESMIN, LINC01205, FNDC1, SP100, DNMBP, CHCHD7, SHFL,
ECHDC2, SPRING1, DZIP3, ZNF721, MLLT10, WDR33, SLC22A9, SRPRB, PCLO, STK36, SERPINA10, SNX20, THAP9, OAF, KIF27, CNTNAP3B, ZNF268, RCN2, USH2A, PGM2, KPNA1, TRPM8, FCRL6, SLC12A1, CALCA,
ATM, CNTNAP3, THAP5, MTMR6, CPSF3, FAN1, CREBRF, PATL1, FAT1, DIMT1, FOXO1, AP5B1, COX18, MSH3, ZNF449, COMMD9, GBP3, FUBP1, SPAG8, CFAP58, SPRYD7, FGF21, VMA21, CLDND1, RAD51B,
RIDA, ESYT3, SLTM, HEATR5A, ZNF98, WEE1, SUSD3, MNS1, RBM44, GABRB2, ENPP4, TRAPPC2, SIM2, INSC, ZNF547, KIN, LILRA6, ZNF492, THUMPD3, POF1B, EPCAM, CHRNB1, PFN4, GPC4, CRP,
RNF186, TRMT10A, MINPP1, METTL4, ZNF286B, CHST12, PALLD, KIF18A, C1S, ZNF286A, PAK1, MALT1, XPO4, NUDT19, BRWD1, ACSS1, KRT10-AS1, UPRT, TRIM65, SLC2A13, CHORDC1, POLR3G, CARF, FEN1, CWC15,
ENOSF1, LAP3, ZNF273, ZMYND12, RUFY2, MYH15, SMIM17, DSG3, SARDH, TBC1D23, ZBTB33, TTPA, EFTUD2, C8orf44, SH2D4A, SCN9A, ASCC3, DOCK4, EPM2AIP1, ACKR4, OSGIN2, DNPEP, TJP2, TSPAN5, ATRN,
CDS1, DNAAF6, CDC73, LPGAT1, TXLNG, GRTP1, AEBP2, TRANK1, PEX12, TSPYL4, ACTN2, RNGTT, PPIL6, TYW3, SHANK2, ZNF92, SFTPB, DMD, SPESP1, NDFIP2, FCAR, SLBP, MPPE1, ZNF718, G6PC1,
ARMH4, CA2, BLTP3A, KCNMB4, USP32, DDX4, CEP76, ZNF484, FAM8A1, TM7SF3, GALNT3, WDR20, SRSF6, GK, PRMT2, SLC5A8, SRSF3, GPSM2, CLIC5, RANBP6, SELENOF, PCMTD1, PNRC2, IL2RA, TMEM42,
TSEN2, GNPNAT1, GRPR, MCOLN3, DBF4B, LYPD1, SLC22A5, SASS6, ZNF430, IARS1, TMEM38B, RANBP2, DENND1B, BBS12, FNIP2, NECAB1, CIPC, NIPSNAP3A, CFAP45, CENPBD1P, RBM17, ZNF680, GASK1B, NIP7, LEPROTL1,
COL4A2, IFT81, CNOT4, ZNF12, SLX1B, ENTPD3, HTR2A, SLX1A, RAPGEF6, ANKRD34C, SRSF11, ZNF615, SLC35A5, DCTN4, DST, DYNAP, SLC41A3, ZNF320, THRB, PNISR, GNG11, LARP4, CAPZA2

Link: http://www.targetscan.org/cgi-bin/targetscan/vert_70/targetscan.cgi?mirg=hsa-miR-1297
